Curated Gene Ontology annotations of one organism
Evidence codes: EXP inferred from experiment

ornithine cyclodeaminase activity (molecular function, GO:0008473)
- ocd (Ornithine cyclodeaminase): enables, EXP PMID:2644238

Organism: Agrobacterium tumefaciens (strain Ach5)
